Gene set: ptms
Species: Homo sapiens
Database: Harmonizome dataset GeneRIF Biological Term Annotations
Description: parathymosin.  (NCBI Entrez Gene Database, 5763)
Set type: biological term
Association: gene-biological term associations from literature-supported statements describing functions of genes
Measurement: association by literature curation

Genes (8):
- CFTR (CF transmembrane conductance regulator)
- CSTB (cystatin B)
- GJB2 (gap junction protein beta 2)
- HMGB1 (high mobility group box 1)
- HTR4 (5-hydroxytryptamine receptor 4)
- SPP1 (secreted phosphoprotein 1)
- TNNT2 (troponin T2, cardiac type)
- TP53 (tumor protein p53)
